GO term: intracellularly ATP-gated chloride channel activity
Species: Mus musculus
Database: Gene Ontology annotations
Description: Enables passage of a chloride ion through a transmembrane channel that opens when ATP is bound by the channel complex or one of its constituent parts on the intracellular side of the plasma membrane.
Identifier: GO:0005260
Synonyms: CFTR
Parent terms: is a chloride channel activity; is a ligand-gated monoatomic anion channel activity; is a intracellularly ATP-gated ion channel activity; is a polypeptide conformation or assembly isomerase activity
Aspect: molecular function
Evidence codes: IBA biological aspect of ancestor; IEA electronic annotation; ISO sequence orthology; ISS sequence or structural similarity

Genes annotated directly (1):
- Cftr (CF transmembrane conductance regulator): enables, IEA; ISS; IBA; ISO
